M13.14 Proteolysis
Homo sapiens, BloodGen3 blood transcription modules

Module aggregate: A2
Method: co-expression across 16 blood transcriptome conditions

Genes (72):
AKR1A1 ATP1B3 ATRAID CASP3 CBLL1 CCDC32 CCDC59 CCDC90B CDC16 CIAO2B CISD1 CLDND1 CMC2 CNIH1 COMMD3 CPSF3 CRBN CWC15 DAP3 DDOST DHRS4 DIABLO EIF2B4 EIF4A3 EMC4
FIBP FYTTD1 GGPS1 GRSF1 HACD2 HAVCR2 HSPA4 IGBP1 LOC653566 LSM3 MED6 MGST3 MITD1 MRPL18 MRPL51 MRPS22 MYCBP2 NARS1 PLPBP PMPCB PPP2R5E PRDX1 PSMA5 PSMB2 PSMC2
PSMD7 SCARB2 SDHD SELENOS SF3B5 SNRPB2 STOML2 SUB1 SYVN1 TCP1 TDG TFG TIMM23 TMED9 TRAPPC4 TRIM4 TSPYL1 USO1 WASHC3 XPO1 YWHAG ZBTB33
